Organism: Homo sapiens
Source: DisGeNET, all sources
Class: Disease or Syndrome

Score 0.1 to 0.3 (48):
SCN4A, ANG, ANXA11, BTD, CFAP410, CCNF, DAO, DCTN1, EPHA4, ERBB4, FUS, GABRG2, GLE1, GRIN2A, HNRNPA1, LAMA3, LAMB3, LAMC2, NEFH, NEK1, PFN1, PON1, PON2, PON3, PRPH,
ATXN2, SOD1, TAF1, TSPYL1, VCP, TAF15, SQSTM1, VAPB, MATR3, FIG4, OPTN, PPARGC1A, UNC13A, TARDBP, CHMP2B, SRPX2, TBK1, UBQLN2, TREM2, GLT8D1, UBE3B, C9orf72, CHCHD10

Disease: Laryngospasm
UMLS: C0023066
